Stargardt disease
Saccharomyces cerevisiae S288C, Alliance of Genome Resources disease annotations

An age related macular degeneration that is characterized by progressive vision loss usually to the point of legal blindness.

Identifier: DOID:0050817
Synonyms: juvenile macular degeneration; Stargardt's disease; Stargardt macular degeneration; STGD
Parent terms: is a age related macular degeneration
Child terms with annotated genes: Stargardt disease 3 (1); Stargardt disease 5 (1)
Evidence codes: IEA electronic annotation

Associated genes (1):
- ELO3 (fatty acid elongase ELO3): implicated via orthology, IEA based on ELOVL4 (Hsa)

Further genes annotated to more specific terms (1):
AYR1
